# siRNA-independent facultative heterochromatin formation

Organism: Nakaseomyces glabratus CBS 138
Source: Gene Ontology annotations
Aspect: biological process
Evidence codes: IEA electronic annotation

The formation of facultative heterochromatin into a heterochromatin domain, enriched in histone H3 methylated on lysine 9 (H3K9me), by a process independent of small interfering RNAs.

Genes annotated directly (1):
- CAGL0E02585g: acts upstream of or within, IEA

Identifier: GO:1902794
Synonyms: heterochromatin island assembly; heterochromatin island formation; siRNA-independent facultative heterochromatin assembly
Parent terms: is a facultative heterochromatin formation
